Gene list: KYM-1
Species: Homo sapiens
Database: Harmonizome dataset COSMIC Cell Line Gene CNV Profiles
Description: cell line derived from soft_tissue (Cancer Cell Line Encyclopedia)
Set type: cell line
Association: gene-cell line associations by copy number variation of gene across cell lines
Measurement: copy number variation by microarray

High copy number (17):
OR11H12, LOC642426, POTEG, POTEM, OR11H2, OR4M1, OR4Q3, OR4K1, OR4N2, OR4K5, OR4K2, IGHG1, IGHE, IGHD, ADAM6, FAM30A, LINC00226

Low copy number (48):
SPECC1L, ADORA2A-AS1, ADORA2A, UPB1, POM121L9P, GUCD1, ABTB2, RAB36, CES5AP1, CABIN1, DERL3, GSTT2, DDT, SLC2A11, SUSD2, MIF, GGT5, ZDHHC8BP, IGLL1, DDTL, LOC388882, GSE1, EMD, TKTL1, FLNA,
RSPH14, GNAZ, FBXW4P1, ZNF70, CHCHD10, GUSBP11, RGL4, VPREB3, MMP11, C22orf15, SMARCB1, IGLL5, UGT2B15, LOC648691, PRAME, POM121L1P, GGTLC2, BCR, GSTT4, MIR650, GSTT1, LOC391322, GSTTP2
